microRNA set: Nitrogen metabolism
Species: Mus musculus
Database: miEAA, KEGG mature

microRNAs (73):
mmu-let-7b-5p, mmu-miR-105, mmu-miR-10a-5p, mmu-miR-10b-5p, mmu-miR-1188-5p, mmu-miR-1194, mmu-miR-1195, mmu-miR-1199-5p, mmu-miR-124-3p, mmu-miR-1264-3p, mmu-miR-126a-5p, mmu-miR-129-1-3p, mmu-miR-129-2-3p, mmu-miR-129-5p, mmu-miR-150-5p, mmu-miR-155-5p, mmu-miR-15a-5p, mmu-miR-181a-5p, mmu-miR-1892, mmu-miR-1895, mmu-miR-1896, mmu-miR-1955-5p, mmu-miR-223-3p, mmu-miR-290a-5p, mmu-miR-291a-3p,
mmu-miR-292a-5p, mmu-miR-294-3p, mmu-miR-295-3p, mmu-miR-296-3p, mmu-miR-297b-3p, mmu-miR-298-5p, mmu-miR-301b-3p, mmu-miR-302a-3p, mmu-miR-302b-3p, mmu-miR-302d-3p, mmu-miR-3064-5p, mmu-miR-3082-5p, mmu-miR-3085-3p, mmu-miR-3087-3p, mmu-miR-3089-5p, mmu-miR-3090-3p, mmu-miR-3097-5p, mmu-miR-3099-3p, mmu-miR-3100-5p, mmu-miR-3110-5p, mmu-miR-3113-5p, mmu-miR-339-5p, mmu-miR-340-5p, mmu-miR-3470b, mmu-miR-363-5p,
mmu-miR-369-3p, mmu-miR-374b-5p, mmu-miR-450b-3p, mmu-miR-466a-3p, mmu-miR-466b-3p, mmu-miR-466c-3p, mmu-miR-466d-3p, mmu-miR-466e-3p, mmu-miR-466n-3p, mmu-miR-466p-3p, mmu-miR-467g, mmu-miR-501-3p, mmu-miR-5125, mmu-miR-5127, mmu-miR-667-3p, mmu-miR-669m-3p, mmu-miR-706, mmu-miR-709, mmu-miR-758-3p, mmu-miR-759, mmu-miR-7b-5p, mmu-miR-876-5p, mmu-miR-9-5p
